# JUN (part 1 of 4)

Organism: Homo sapiens
Source: Harmonizome dataset ENCODE Transcription Factor Targets
Set type: transcription factor
Association: target gene-transcription factor associations by binding of transcription factor near transcription start site of gene
Measurement: transcription factor DNA-binding by ChIP-seq

jun proto-oncogene. This gene is the putative transforming gene of avian sarcoma virus 17. It encodes a protein which is highly similar to the viral protein, and which interacts directly with specific target DNA sequences to regulate gene expression. This gene is intronless and is mapped to 1p32-p31, a chromosomal region involved in both translocations and deletions in human malignancies. [provided by RefSeq, Jul 2008] (NCBI Entrez Gene Database, 3725)

Genes (10634):
A2M, AAAS, AADAC, AAGAB, AAK1, AAMDC, AAMP, AANAT, AAR2, AARS1, AARS2, AASDHPPT, AASS, AATF, ABCA15P, ABCA17P, ABCA3, ABCA6, ABCA8, ABCB1, ABCB10, ABCB6, ABCB7, ABCB8, ABCC10,
ABCC11, ABCC4, ABCC5, ABCC8, ABCD1, ABCD4, ABCE1, ABCF2, ABCF3, ABCG1, ABCG2, ABHD11, ABHD12, ABHD13, ABHD14A, ABHD14A-ACY1, ABHD14B, ABHD17B, ABHD18, ABHD2, ABHD4, ABHD5, ABHD8, ABI1, ABI2,
ABI3, ABI3BP, ABITRAM, ABL1, ABLIM1, ABLIM3, ABRAXAS1, ABRAXAS2, ABT1, ABTB2, ABTB3, ACAA2, ACACA, ACAD10, ACAD8, ACAD9, ACADL, ACADM, ACADS, ACADSB, ACADVL, ACAP2, ACAP3, ACBD3, ACBD4,
ACBD5, ACBD6, ACCS, ACD, ACE, ACER2, ACHE, ACIN1, ACKR3, ACLY, ACO2, ACOD1, ACOT1, ACOT13, ACOT2, ACOT7, ACOT8, ACOT9, ACOX1, ACOX3, ACOXL, ACP1, ACP2, ACP5, ACSF3,
ACSL4, ACSL6, ACSM1, ACSM4, ACSS3, ACTA2, ACTB, ACTBL2, ACTC1, ACTG1, ACTL6B, ACTL7A, ACTL8, ACTMAP, ACTN4, ACTR10, ACTR1B, ACTR2, ACTR3, ACTR3B, ACTR3C, ACTR6, ACTR8, ACVR1, ACVR2A,
ACVRL1, ACY1, ACYP2, ADAM10, ADAM19, ADAM3A, ADAM9, ADAMTS12, ADAMTS14, ADAMTS3, ADAMTS4, ADAMTS5, ADAMTS6, ADAMTS7, ADAMTS9-AS2, ADAMTSL1, ADAMTSL2, ADAMTSL5, ADAP1, ADAR, ADAT1, ADAT2, ADAT3, ADCK1, ADCK5,
ADCY10, ADCY2, ADCY4, ADCY8, ADD2, ADD3, ADGRA3, ADGRB3, ADGRE1, ADGRF2P, ADGRF3, ADGRF4, ADGRG3, ADGRG6, ADGRG7, ADGRL1, ADGRL4, ADGRV1, ADH4, ADH5, ADHFE1, ADI1, ADIPOR1, ADIPOR2, ADK,
ADM2, ADNP, ADNP2, ADORA2B, ADORA3, ADPGK, ADPRH, ADPRS, ADRA1A, ADRA1D, ADRA2C, ADRM1, ADSS1, ADSS2, ADTRP, AEBP2, AEN, AFAP1, AFAP1L2, AFF1, AFF3, AFF4, AFG1L, AFG3L1P, AFG3L2,
AFMID, AFTPH, AGA, AGAP3, AGBL2, AGFG2, AGGF1, AGK, AGL, AGMAT, AGMO, AGO4, AGPAT4, AGPAT5, AGRN, AGT, AGTPBP1, AGTRAP, AHCTF1, AHCY, AHCYL1, AHCYL2, AHI1, AHI1-DT, AHNAK,
AHNAK2, AHSA1, AHSG, AIDA, AIF1, AIFM1, AIFM2, AIG1, AIM2, AIMP1, AIMP2, AIP, AIRIM, AJM1, AK3, AK5, AK8, AK9, AKAP1, AKAP11, AKAP17A, AKAP4, AKAP8, AKAP9, AKIRIN1,
AKIRIN2, AKNAD1, AKR1B1, AKR1C1, AKR1C2, AKR1C4, AKR1C6P, AKR1D1, AKR7A2, AKT1, AKT1S1, AKT2, AKT3, AKTIP, ALAD, ALAS1, ALB, ALCAM, ALDH1A1, ALDH1A2, ALDH1B1, ALDH1L1, ALDH2, ALDH3A2, ALDH4A1,
ALDH5A1, ALDH7A1, ALDOA, ALG1, ALG10, ALG10B, ALG13, ALG1L2, ALG2, ALG3, ALG5, ALG8, ALG9, ALKBH2, ALKBH3, ALKBH4, ALKBH5, ALKBH7, ALKBH8, ALOX15, ALOX5, ALOX5AP, ALOXE3, ALPK1, ALPK2,
ALPL, ALS2, ALS2CL, ALX1, ALYREF, AMD1, AMDHD2, AMFR, AMIGO2, AMIGO3, AMN1, AMOTL1, AMOTL2, AMPD2, AMTN, AMY2B, AMZ2, AMZ2P1, ANAPC10, ANAPC11, ANAPC13, ANAPC15, ANAPC16, ANAPC2, ANAPC4,
ANG, ANGEL1, ANGEL2, ANGPT1, ANGPT2, ANGPTL1, ANKFY1, ANKHD1, ANKHD1-EIF4EBP3, ANKIB1, ANKK1, ANKMY2, ANKRA2, ANKRD1, ANKRD10, ANKRD11, ANKRD12, ANKRD13A, ANKRD13B, ANKRD13C, ANKRD13D, ANKRD16, ANKRD17, ANKRD18DP, ANKRD22,
ANKRD24, ANKRD26, ANKRD28, ANKRD30BL, ANKRD31, ANKRD33, ANKRD33B, ANKRD34A, ANKRD34C, ANKRD36, ANKRD36B, ANKRD37, ANKRD39, ANKRD40, ANKRD42, ANKRD45, ANKRD46, ANKRD49, ANKRD50, ANKRD52, ANKRD53, ANKRD54, ANKRD55, ANKRD63, ANKRD65,
ANKRD9, ANKS1A, ANKS3, ANKS4B, ANKUB1, ANKZF1, ANLN, ANO2, ANO6, ANO8, ANP32A, ANP32B, ANP32E, ANPEP, ANTKMT, ANTXR1, ANTXR2, ANXA11, ANXA13, ANXA2, ANXA2P2, ANXA2R, ANXA3, ANXA5, ANXA9,
AOPEP, AP1B1, AP1G2, AP1M1, AP1S1, AP1S2, AP1S3, AP2A1, AP2A2, AP2B1, AP2M1, AP2S1, AP3B1, AP3B2, AP3D1, AP3M1, AP3M2, AP3S1, AP3S2, AP4B1, AP4E1, AP4M1, AP4S1, AP5M1, AP5S1,
AP5Z1, APAF1, APBA1, APBA3, APBB2, APBB3, APC, APC2, APCS, APEH, API5, APLF, APLP2, APMAP, APOA2, APOA5, APOB, APOBEC1, APOBEC3B, APOBEC3C, APOC1, APOC1P1, APOC4, APOC4-APOC2, APOE,
APOH, APOL1, APOL2, APOL3, APOLD1, APOM, APOO, APOOL, APPBP2, APPL1, APRT, APTX, AQP10, AQP11, AQP3, AQP8, AQR, ARAP2, ARAP3, ARB2A, ARB2BP, ARC, ARCN1, ARF1, ARF3,
ARF4, ARF5, ARF6, ARFGAP1, ARFGAP2, ARFGAP3, ARFGEF2, ARFIP1, ARFIP2, ARFRP1, ARG2, ARGFXP2, ARHGAP1, ARHGAP10, ARHGAP11A, ARHGAP11B, ARHGAP12, ARHGAP15, ARHGAP19, ARHGAP19-SLIT1, ARHGAP22, ARHGAP25, ARHGAP26, ARHGAP27, ARHGAP28,
ARHGAP29, ARHGAP30, ARHGAP31, ARHGAP45, ARHGAP5, ARHGAP9, ARHGDIA, ARHGDIB, ARHGDIG, ARHGEF1, ARHGEF10, ARHGEF10L, ARHGEF11, ARHGEF12, ARHGEF16, ARHGEF17, ARHGEF2, ARHGEF28, ARHGEF33, ARHGEF38, ARHGEF39, ARHGEF4, ARHGEF40, ARID1A, ARID2,
ARID3A, ARID3B, ARID3C, ARID4A, ARID4B, ARID5A, ARID5B, ARIH1, ARIH2, ARIH2OS, ARL1, ARL10, ARL11, ARL14, ARL14EP, ARL15, ARL16, ARL2, ARL2-SNX15, ARL3, ARL4A, ARL5A, ARL5B, ARL6IP1, ARL6IP4,
ARL6IP5, ARL6IP6, ARL8A, ARL8B, ARL9, ARMC1, ARMC12, ARMC3, ARMC5, ARMC6, ARMC7, ARMC9, ARMCX3, ARMCX5, ARMCX6, ARMH1, ARMH3, ARNT, ARPC1A, ARPC2, ARPC3, ARPC4, ARPC4-TTLL3, ARPC5L, ARPP19,
ARRB2, ARRDC1-AS1, ARRDC2, ARRDC3, ARRDC4, ARSB, ARSD, ARSK, ART5, ARTN, ARV1, ARVCF, ASAH1, ASAH2, ASAH2B, ASAP1, ASAP2, ASAP3, ASB1, ASB13, ASB15, ASB16-AS1, ASB3, ASB5, ASB6,
ASB7, ASCC1, ASCC3, ASF1A, ASF1B, ASGR1, ASH1L, ASH2L, ASIC4, ASIP, ASL, ASNS, ASNSD1, ASPA, ASPH, ASPHD1, ASPM, ASPN, ASPSCR1, ASXL1, ASXL2, ASXL3, ATAD1, ATAD2, ATAD3A,
ATAD3B, ATAD5, ATE1, ATF1, ATF3, ATF4, ATF5, ATF6, ATF6B, ATF7, ATF7IP, ATG10, ATG101, ATG12, ATG13, ATG16L1, ATG16L2, ATG2A, ATG2B, ATG3, ATG4A, ATG4B, ATG4C, ATG4D, ATG5,
ATG7, ATG9A, ATIC, ATL1, ATL2, ATL3, ATM, ATMIN, ATN1, ATOH1, ATOSA, ATOSB, ATP10D, ATP11A, ATP11B, ATP13A1, ATP13A3, ATP1A1, ATP1B1, ATP1B3, ATP23, ATP2A1, ATP2A2, ATP2A3, ATP2B4,
ATP2C1, ATP4A, ATP4B, ATP5F1C, ATP5F1D, ATP5F1E, ATP5MC1, ATP5MC2, ATP5MC3, ATP5ME, ATP5MG, ATP5MGL, ATP5MJ, ATP5MK, ATP5PB, ATP5PD, ATP5PF, ATP5PO, ATP6AP2, ATP6V0A1, ATP6V0B, ATP6V0C, ATP6V0CP3, ATP6V0D1, ATP6V0E1,
ATP6V0E2, ATP6V1A, ATP6V1B2, ATP6V1D, ATP6V1E1, ATP6V1F, ATP6V1G1, ATP6V1G2, ATP6V1H, ATP7A, ATP8A1, ATP8B2, ATP8B3, ATP8B5P, ATP9B, ATPAF2, ATPSCKMT, ATR, ATRAID, ATRN, ATXN1, ATXN1L, ATXN2, ATXN2L, ATXN3,
ATXN7L1, ATXN7L2, ATXN8OS, AUNIP, AUP1, AURKA, AURKAIP1, AURKB, AVIL, AVL9, AVPI1, AVPR1B, AVPR2, AXDND1, AZI2, AZIN1, B3GALNT2, B3GALT4, B3GALT5-AS1, B3GALT6, B3GAT2, B3GAT3, B3GLCT, B3GNT1, B3GNT3,
B3GNT6, B4GALNT1, B4GALT2, B4GALT3, B4GALT4, B4GALT5, B4GALT7, B9D1, BAALC, BAALC-AS2, BABAM1, BABAM2, BACC1, BACE1, BACE2, BACH2, BAD, BAG2, BAG3, BAG4, BAG5, BAGE, BAGE2, BAGE3, BAGE4,
BAGE5, BAIAP2L1, BAK1, BANF1, BANP, BAP1, BARHL1, BARHL2, BATF, BATF3, BAX, BAZ1B, BAZ2A, BAZ2B, BBC3, BBIP1, BBOF1, BBS1, BBS10, BBS12, BBS2, BBS4, BBS7, BBS9, BBX,
BCAP29, BCAP31, BCAR1, BCAS2, BCAS4, BCAT1, BCAT2, BCDIN3D, BCHE, BCKDHA, BCKDHB, BCKDK, BCL10, BCL2, BCL2A1, BCL2L1, BCL2L13, BCL2L2, BCL2L2-PABPN1, BCL3, BCL6, BCL6B, BCL7B, BCL7C, BCL9L,
BCLAF1, BCO2, BCOR, BCR, BCRP2, BCS1L, BDH2, BDKRB2, BDNF-AS, BDP1, BECN1, BEND3, BEND6, BEST1, BEST3, BET1, BET1L, BEX2, BEX3, BEX4, BFAR, BFSP1, BHLHA15, BHLHE40, BHLHE41,
BICD1, BICD2, BICDL3P, BICRA, BIK, BIN2, BIN3, BIRC2, BIRC3, BIRC5, BIRC6, BIVM, BKGD, BLCAP, BLID, BLK, BLM, BLMH, BLNK, BLOC1S1, BLOC1S1-RDH5, BLOC1S3, BLOC1S4, BLOC1S5, BLOC1S5-TXNDC5,
BLOC1S6, BLTP1, BLTP2, BLTP3A, BLTP3B, BLVRA, BLVRB, BLZF1, BMAL1, BMAL2, BMF, BMP10, BMP2K, BMP8B, BMPR1A, BMPR1B, BMPR2, BMS1, BMS1P4, BNC1, BNIP1, BNIP2, BNIP3, BNIP3L, BNIP5,
BOD1, BOD1L1, BOLA1, BOP1, BORA, BORCS5, BORCS7, BORCS7-ASMT, BORCS8, BORCS8-MEF2B, BPHL, BPNT1, BPTF, BRAF, BRAP, BRAT1, BRCA1, BRCA2, BRD1, BRD10, BRD3OS, BRD8, BRD9, BRF2, BRINP1,
BRIX1, BRK1, BRME1, BRMS1, BROX, BRPF3, BRSK2, BRWD1, BRWD1-AS1, BSDC1, BSG, BSN, BSN-DT, BSPRY, BST2, BTAF1, BTBD1, BTBD10, BTBD17, BTBD19, BTBD2, BTBD3, BTBD6, BTBD7, BTBD8,
BTBD9, BTD, BTF3, BTF3L4, BTG1, BTG2, BTG3, BTK, BTLA, BTN2A2, BTN2A3P, BTN3A1, BTRC, BUB1B, BUD13, BUD23, BUD31, BYSL, BZW2, C10orf55, C10orf67, C10orf88, C10orf90, C10orf95, C11orf16,
C11orf21, C11orf24, C11ORF48, C11orf65, C11orf68, C11orf71, C12orf43, C12orf56, C12orf57, C14orf119, C14orf93, C15orf40, C15orf62, C16orf46, C16orf86, C16orf95, C17orf100, C17orf58, C17orf67, C17orf75, C18ORF21, C18orf32, C18orf63, C19orf12, C19orf44,
C19orf47, C19orf48P, C19orf53, C19orf73, C1D, C1GALT1, C1orf115, C1orf116, C1orf122, C1orf159, C1orf198, C1orf226, C1orf35, C1orf52, C1orf74, C1orf94, C1QBP, C1QL1, C1QTNF1, C1QTNF2, C1QTNF6, C1R, C1RL, C1S, C20orf144,
C20orf96, C21orf58, C21orf91, C22orf31, C22orf46P, C2CD2, C2CD3, C2CD5, C2orf15, C2orf42, C2orf68, C3AR1, C3orf18, C3orf38, C3orf52, C3orf62, C3orf80, C4BPB, C4orf17, C4orf33, C4orf36, C4orf46, C5, C5AR2, C5orf15,
C5orf24, C5orf34, C5orf46, C5orf52, C5orf63, C6orf118, C6orf120, C6orf132, C6orf136, C6orf52, C6orf62, C6orf89, C7, C7orf25, C8G, C8orf33, C8orf44, C8orf44-SGK3, C8orf74, C8orf76, C8orf82, C9orf163, C9orf43, C9orf72, C9orf85,
CA1, CA11, CA12, CA13, CA14, CA2, CA4, CA5B, CA5BP1, CAAP1, CAB39, CABCOCO1, CABIN1, CABLES2, CABP1, CABP5, CABS1, CACNA1D, CACNA1F, CACNA1S, CACNA2D1, CACNB3, CACNB4, CACNG3, CACTIN,
CACUL1, CACYBP, CAD, CAGE1, CALCOCO1, CALCOCO2, CALCRL, CALD1, CALHM3, CALHM4, CALHM5, CALHM6, CALM1, CALM2, CALM3, CALR, CALR3, CALU, CAMK1, CAMK2A, CAMK2D, CAMK2N2, CAMKK2, CAMKMT, CAMKV,
CAMLG, CAMSAP1, CAMTA1, CAMTA2, CAND1, CAND2, CANT1, CANX, CAP1, CAP2, CAPG, CAPN1, CAPN10, CAPN11, CAPN15, CAPN2, CAPN5, CAPN7, CAPNS1, CAPRIN1, CAPRIN2, CAPS2, CAPZA1, CAPZA2, CAPZB,
CARD11, CARD16, CARD19, CARD6, CARD8, CARD8-AS1, CARD9, CARF, CARHSP1, CARM1, CARMIL2, CARNMT1, CARS1, CARS2, CARTPT, CASC3, CASD1, CASKIN2, CASP1, CASP10, CASP12, CASP2, CASP3, CASP4, CASP6,
CASP7, CASP9, CASQ1, CASR, CASS4, CASTOR3P, CASZ1, CAT, CATIP, CATSPER2P1, CATSPERD, CATSPERE, CATSPERG, CATSPERZ, CAV2, CAVIN1, CAVIN2, CAVIN3, CBFA2T2, CBFA2T3, CBFB, CBLB, CBLL1, CBLN2, CBR1,
CBR3, CBR4, CBX2, CBX3, CBX3P2, CBX4, CBX5, CBX6, CBX7, CBX8, CC2D1A, CC2D1B, CCAR1, CCAR2, CCDC102B, CCDC106, CCDC107, CCDC112, CCDC117, CCDC12, CCDC121, CCDC124, CCDC126, CCDC127, CCDC13,
CCDC134, CCDC138, CCDC14, CCDC140, CCDC142, CCDC144BP, CCDC144CP, CCDC146, CCDC148, CCDC149, CCDC15, CCDC150, CCDC152, CCDC159, CCDC163, CCDC169, CCDC169-SOHLH2, CCDC171, CCDC174, CCDC178, CCDC18, CCDC180, CCDC186, CCDC198, CCDC22,
CCDC25, CCDC28A, CCDC28B, CCDC32, CCDC34, CCDC43, CCDC47, CCDC50, CCDC57, CCDC59, CCDC6, CCDC61, CCDC66, CCDC7, CCDC70, CCDC71, CCDC71L, CCDC77, CCDC78, CCDC8, CCDC80, CCDC82, CCDC83, CCDC85B, CCDC86,
CCDC87, CCDC88A, CCDC88B, CCDC88C, CCDC9, CCDC90B, CCDC97, CCDC9B, CCIN, CCKBR, CCL14, CCL15, CCL2, CCL20, CCL22, CCL24, CCL26, CCL5, CCN1, CCN2, CCN3, CCNA2, CCNB1IP1, CCNB2, CCNC,
CCND1, CCND2, CCNDBP1, CCNE2, CCNG1, CCNG2, CCNH, CCNI, CCNK, CCNL1, CCNL2, CCNQ, CCNT1, CCNT2, CCNYL1, CCP110, CCR1, CCR10, CCR3, CCR5, CCR6, CCR7, CCR9, CCRL2, CCS,
CCSAP, CCSER2, CCT2, CCT4, CCT5, CCT6A, CCT6A2P, CCT6B, CCZ1B, CD109, CD151, CD164, CD180, CD1B, CD2, CD200R1, CD22, CD247, CD248, CD2AP, CD2BP2, CD300A, CD302, CD320, CD34,
CD3D, CD3G, CD40, CD5, CD53, CD55, CD5L, CD63, CD68, CD69, CD7, CD72, CD74, CD80, CD81, CD82, CD84, CD86, CDA, CDADC1, CDC123, CDC14A, CDC14B, CDC16, CDC25B,
CDC26, CDC27, CDC34, CDC37, CDC37L1, CDC40, CDC42, CDC42BPA, CDC42BPB, CDC42BPG, CDC42EP1, CDC42EP2, CDC42EP3, CDC42EP4, CDC42SE2, CDC45, CDC50B, CDC50CP, CDC5L, CDC7, CDC73, CDCA2, CDCA3, CDCA4, CDCA5,
CDCA7, CDCA8, CDH13, CDH17, CDH2, CDH24, CDH3, CDH5, CDH7, CDHR1, CDHR2, CDHR5, CDIP1, CDIPT, CDK10, CDK11A, CDK11B, CDK12, CDK13, CDK17, CDK2AP2, CDK4, CDK5, CDK5R1, CDK5RAP2,
CDK6, CDK7, CDK9, CDKAL1, CDKL1, CDKL3, CDKL5, CDKN1C, CDKN2A, CDKN2AIP, CDKN2B, CDKN2B-AS1, CDKN2C, CDKN2D, CDNF, CDO1, CDON, CDPF1, CDR2L, CDS1, CDS2, CDT1, CDV3, CDYL2, CEACAM18,
CEBPB, CEBPE, CEBPG, CELF1, CELF3, CELF6, CELSR3, CEMIP2, CEMP1, CENATAC, CEND1, CENPA, CENPBD1P, CENPE, CENPF, CENPH, CENPI, CENPK, CENPL, CENPM, CENPN, CENPO, CENPP, CENPQ, CENPS,
CENPS-CORT, CENPT, CENPU, CENPW, CEP104, CEP120, CEP135, CEP15, CEP162, CEP170, CEP250, CEP290, CEP295, CEP43, CEP44, CEP57, CEP63, CEP68, CEP70, CEP83, CEP85, CEP85L, CEP95, CEP97, CER1,
CERCAM, CERKL, CERS6, CERT1, CES3, CETN1, CETN3, CETN4P, CFAP107, CFAP119, CFAP20, CFAP20DC, CFAP210, CFAP221, CFAP251, CFAP276, CFAP298, CFAP300, CFAP410, CFAP418, CFAP45, CFAP57, CFAP58, CFAP61, CFAP68,
CFAP90, CFAP92, CFAP96, CFAP97D1, CFD, CFDP1, CFH, CFL2, CFLAR, CFLAR-AS1, CFP, CGA, CGB1, CGB2, CGGBP1, CGN, CGREF1, CHAC1, CHAC2, CHAD, CHAF1A, CHCHD10, CHCHD2, CHCHD3, CHCHD4,
CHCHD5, CHCHD7, CHCT1, CHD1L, CHD2, CHD9, CHDH, CHEK2, CHFR, CHI3L2, CHIC2, CHIT1, CHKA, CHLSN, CHM, CHMP1A, CHMP1B, CHMP2B, CHMP3, CHMP4A, CHMP4B, CHMP4C, CHMP6, CHMP7, CHORDC1,
CHP1, CHPF, CHPF2, CHPT1, CHRAC1, CHRDL2, CHRNA1, CHRNA5, CHRNA6, CHRNA9, CHRNB3, CHRNB4, CHST11, CHST2, CHST3, CHST4, CHST8, CHST9, CHSY1, CHTF18, CHTF8, CHTOP, CIAO1, CIAO2A, CIAO3,
CIAPIN1, CIART, CIB1, CIC, CIDEA, CIDEC, CIDECP1, CILK1, CILP, CIMAP1C, CIMIP1, CIMIP5, CINP, CIP2A, CIPC, CIRBP, CIRBP-AS1, CISD1, CISD2, CISD3, CISH, CIT, CITED1, CITED2, CITED4,
CIZ1, CKAP2L, CKAP4, CKAP5, CKB, CKMT2, CKS1B, CKS2, CLASP1, CLASP2, CLCC1, CLCF1, CLCN1, CLCN2, CLCN3, CLCN4, CLCN5, CLCN6, CLCN7, CLDN1, CLDN11, CLDN12, CLDN16, CLDN4, CLDN6,
CLDN7, CLEC11A, CLEC12A, CLEC14A, CLEC16A, CLEC2B, CLEC2D, CLEC3A, CLEC4M, CLEC6A, CLEC9A, CLGN, CLHC1, CLIC1, CLIC2, CLIC4, CLINT1, CLIP1, CLIP2, CLIP4, CLK1, CLK2, CLK3, CLK4, CLMB,
CLMP, CLN3, CLN5, CLN6, CLN8, CLOCK, CLP1, CLPB, CLPP, CLPS, CLPTM1, CLPTM1L, CLPX, CLRN1, CLRN1-AS1, CLSPN, CLSTN2, CLSTN3, CLTA, CLTB, CLTC, CLU, CLUH, CLUL1, CLVS1,
CLVS2, CMAS, CMC1, CMC2, CMIP, CMKLR1, CMPK1, CMSS1, CMTM3, CMTM4, CMTM6, CMTR1, CMTR2, CNBD2, CNBP, CNDP2, CNGB3, CNIH1, CNIH4, CNKSR3, CNN1, CNN3, CNNM2, CNOT1, CNOT10,
CNOT12, CNOT2, CNOT4, CNOT6, CNOT6L, CNOT7, CNOT8, CNOT9, CNP, CNPPD1, CNPY1, CNPY3, CNPY4, CNR2, CNST, CNTD1, CNTLN, CNTN1, CNTN4, CNTNAP1, CNTNAP4, CNTROB, COA1, COA3, COA4,
COA5, COA6, COA8, COASY, COBL, COBLL1, COG1, COG2, COG3, COG4, COG5, COG7, COG8, COIL, COL12A1, COL13A1, COL14A1, COL16A1, COL18A1, COL1A2, COL20A1, COL24A1, COL26A1, COL2A1, COL5A1,
COL6A1, COL6A4P1, COL6A5, COL7A1, COL8A1, COL8A2, COL9A3, COLGALT1, COMMD1, COMMD10, COMMD2, COMMD3, COMMD3-BMI1, COMMD4, COMMD8, COMMD9, COMT, COMTD1, COPB1, COPB2, COPE, COPRS, COPS2, COPS3, COPS4,
COPS5, COPS6, COPS7A, COPS7B, COPS8, COPZ1, COQ10B, COQ2, COQ3, COQ4, COQ5, COQ7, COQ8A, COQ8B, COQ9, CORIN, CORO1B, CORO1C, CORO6, CORO7, CORO7-PAM16, COTL1, COX10, COX11, COX14,
COX15, COX16, COX17, COX18, COX19, COX20, COX4I1, COX5A, COX5B, COX6B1, COX7A2, COX7A2L, COX7B, COX7C, COX8A, COXFA4, COXFA4L2, COXFA4L3, CP, CPA4, CPA5, CPB2, CPD, CPEB1, CPEB2,
CPEB3, CPEB4, CPED1, CPNE1, CPNE2, CPNE7, CPOX, CPPED1, CPS1, CPSF1, CPSF2, CPSF3, CPSF4, CPSF4L, CPSF6, CPSF7, CPT2, CPTP, CPXCR1, CPZ, CR1L, CRABP2, CRAT, CRB3, CRBN,
CRCP, CREB1, CREB3, CREB3L2, CREB3L4, CREB5, CREBL2, CREBRF, CREBZF, CRELD1, CREM, CRH, CRIM1, CRIP1, CRIPT, CRISP3, CRK, CRKL, CRLF3, CRLS1, CRNDE, CROT, CRPPA, CRTAM, CRTAP,
CRTC1, CRTC2, CRY1, CRY2, CRYBA2, CRYBB2P1, CRYGD, CRYM, CRYZ, CRYZL1, CS, CSAD, CSAG1, CSDE1, CSE1L, CSF1, CSF2RA, CSKMT, CSMD2, CSMD3, CSN1S1, CSN3, CSNK1A1L, CSNK1D, CSNK1E,
CSNK1G1, CSNK1G2, CSNK1G3, CSNK2A1, CSRNP1, CSRNP2, CSRP1, CST6, CSTA, CSTB, CSTF1, CSTF2T, CSTF3, CSTPP1, CTBP1, CTBP1-DT, CTBP2, CTBS, CTC1, CTCF, CTCFL, CTDNEP1, CTDP1, CTDSP1, CTDSPL,
CTDSPL2, CTF1, CTH, CTHRC1, CTLA4, CTNNA1, CTNNAL1, CTNNB1, CTNNBIP1, CTNNBL1, CTNND1, CTNND2, CTNS, CTPS2, CTR9, CTSA, CTSB, CTSC, CTSD, CTSF, CTSH, CTSL, CTSO, CTSS, CTTN,
CTTNBP2NL, CTU1, CTU2, CTXN1, CUEDC2, CUL1, CUL2, CUL4A, CUL4B, CUL5, CUL9, CUTA, CUTC, CUX1, CUZD1, CWC15, CWC22, CWC25, CWC27, CWF19L1, CWF19L2, CXADR, CXCL10, CXCL14, CXCL2,
CXCL3, CXCL8, CXCR5, CXorf38, CXorf58, CXorf65, CXorf66, CXXC1, CXXC4, CXXC5, CYB561, CYB561D1, CYB561D2, CYB5D1, CYB5D2, CYB5R4, CYBB, CYBC1, CYBRD1, CYC1, CYCS, CYFIP1, CYFIP2, CYP11A1, CYP1A1,
CYP1B1-AS1, CYP20A1, CYP2G1P, CYP2J2, CYP2R1, CYP39A1, CYP3A43, CYP3A5, CYP4F11, CYP4F2, CYP4V2, CYP51A1, CYREN, CYRIA, CYRIB, CYSLTR1, CYSRT1, CYSTM1, CYTOR, CZIB, DAAM1, DAB2, DACT3, DAGLA, DAGLB,
DALRD3, DANCR, DAP, DAP3, DAPK1, DAPK2, DAPK3, DAPP1, DARS1, DARS2, DAW1, DAZAP1, DAZAP2, DBF4, DBF4B, DBIL5P, DBP, DBR1, DCAF1, DCAF10, DCAF11, DCAF12, DCAF13, DCAF16, DCAF17,
DCAF4, DCAF5, DCAF6, DCAF8, DCANP1, DCBLD2, DCHS1, DCHS2, DCK, DCLK1, DCLRE1A, DCLRE1B, DCP1A, DCP1B, DCPH1, DCPS, DCTD, DCTN1, DCTN2, DCTN3, DCTN5, DCTN6, DCTPP1, DCUN1D2, DCUN1D3,
DCUN1D4, DCUN1D5, DCXR, DDA1, DDAH1, DDAH2, DDB1, DDB2, DDHD1, DDHD2, DDI2, DDIAS, DDIT3, DDIT4, DDO, DDOST, DDRGK1, DDX1, DDX10, DDX11L2, DDX18, DDX19A, DDX20, DDX21, DDX23,
DDX24, DDX25, DDX27, DDX28, DDX31, DDX39A, DDX39B, DDX3X, DDX3Y, DDX41, DDX42, DDX49, DDX5, DDX51, DDX54, DDX55, DDX59, DDX60, DDX60L, DEDD, DEDD2, DEF6, DEFB114, DEFB118, DEFB133,
DEFB4A, DEGS1, DEK, DELE1, DELEC1, DEMA1, DENND1B, DENND1C, DENND2B, DENND2C, DENND2D, DENND3, DENND4A, DENND4B, DENND5A, DENND5B, DENND6A, DENND6B, DEPDC1, DEPDC1B, DEPDC4, DEPDC5, DEPP1, DERL1, DERL2,
DERL3, DESI1, DESI2, DET1, DFFA, DFFB, DGAT1, DGAT2, DGCR2, DGCR6, DGCR6L, DGCR8, DGKE, DGKG, DGLUCY, DGUOK, DHCR24, DHCR7, DHDDS, DHFR, DHODH, DHRS1, DHRS11, DHRS12, DHRS13,
DHRS3, DHRS4L1, DHRS7, DHRS7B, DHTKD1, DHX15, DHX29, DHX30, DHX32, DHX33, DHX34, DHX35, DHX36, DHX37, DHX38, DHX40, DHX57, DHX8, DHX9, DIABLO, DIAPH1, DIAPH3, DIDO1, DIMT1, DIP2A,
DIP2B, DIPK1A, DIPK1B, DIPK1C, DIPK2A, DIRAS1, DIRAS3, DIRC1, DIS3, DIS3L, DIS3L2, DISC1, DISP1, DISP3, DIXDC1, DKFZP434A062, DKFZP434J0226, DKK1, DKKL1, DLAT, DLD, DLEU1, DLEU2, DLEU7, DLG1,
DLG4, DLGAP5, DLK2, DLL3, DLST, DLX2, DLX4, DMAC2, DMAP1, DMBX1, DMRTB1, DMTF1, DMXL1, DNA2, DNAAF1, DNAAF10, DNAAF11, DNAAF19, DNAAF2, DNAAF3, DNAAF5, DNAAF8, DNAAF9, DNAH10, DNAH14,
DNAH6, DNAH7, DNAI1, DNAI3, DNAI4, DNAJA1, DNAJA2, DNAJA3, DNAJA4, DNAJB1, DNAJB11, DNAJB12, DNAJB13, DNAJB14, DNAJB2, DNAJB3P, DNAJB4, DNAJB5, DNAJB6, DNAJB9, DNAJC1, DNAJC11, DNAJC12, DNAJC13, DNAJC14,
DNAJC15, DNAJC16, DNAJC17, DNAJC2, DNAJC21, DNAJC25, DNAJC25-GNG10, DNAJC27, DNAJC27-AS1, DNAJC28, DNAJC30, DNAJC5, DNAJC5B, DNAJC7, DNAJC8, DNAJC9, DNAJC9-AS1, DNASE1, DNASE1L1, DNASE1L3, DNASE2, DNLZ, DNM1, DNM1L, DNMBP,
DNMT1, DNMT3B, DNPEP, DNPH1, DNTT, DNTTIP1, DNTTIP2, DOC2GP, DOCK11, DOCK2, DOCK3, DOCK6, DOCK7, DOCK8, DOCK8-AS1, DOK2, DOLK, DONSON, DOP1A, DOT1L, DPAGT1, DPCD, DPH1, DPH2, DPH3,
DPH6, DPH7, DPM2, DPM3, DPP10, DPP3, DPP4, DPP7, DPP9, DPY19L2, DPY19L2P1, DPY19L3, DPY19L4, DPYSL2, DPYSL4, DR1, DRAM1, DRAP1, DRAXIN, DRC12, DRC3, DRC8, DRD1, DRD3, DRD4,
DRG2, DRP2, DSC2, DSC3, DSCC1, DSCR4, DSCR8, DSCR9, DSE, DSG2, DSN1, DSP, DSTN, DSTYK, DTD1, DTD2, DTL, DTNA, DTWD1, DTWD2, DTX3L, DTX4, DTYMK, DUOX1, DUOXA1,
DUS1L, DUS2, DUS3L, DUS4L, DUSP1, DUSP10, DUSP12, DUSP13B, DUSP14, DUSP15, DUSP16, DUSP18, DUSP19, DUSP2, DUSP22, DUSP23, DUSP28, DUSP3, DUSP6, DUSP7, DUSP8, DVL1, DVL2, DVL3, DXO,
DYM, DYNC1H1, DYNC1I2, DYNC1LI1, DYNC1LI2, DYNC2H1, DYNC2I1, DYNC2I2, DYNC2LI1, DYNLL2, DYNLRB2, DYNLT1, DYNLT2, DYNLT2B, DYNLT3, DYNLT4, DYRK1A, DYRK3, DYSF, DZANK1, DZIP1L, DZIP3, E2F1, E2F2, E2F3,
E2F4, E2F6, E2F8, E4F1, EAF1, EAF2, EAPP, EARS2, EBAG9, EBF1, EBI3, EBNA1BP2, ECD, ECE1, ECE2, ECEL1P2, ECH1, ECHDC1, ECHDC2, ECHDC3, ECI1, ECI2, ECM1, ECPAS, ECSCR,
ECSIT, EDC3, EDC4, EDEM1, EDEM2, EDEM3, EDF1, EDN1, EDN2, EEA1, EED, EEF1A1, EEF1A2, EEF1AKMT3, EEF1D, EEF1E1, EEF1E1-BLOC1S5, EEF2, EEF2K, EEFSEC, EEIG2, EEPD1, EFCAB11, EFCAB14, EFEMP2,
EFHD1, EFL1, EFNA1, EFNA4, EFNB2, EFTUD2, EGFL7, EGLN1, EGLN2, EGLN3, EGOT, EGR1, EGR2, EGR3, EGR4, EHBP1, EHBP1L1, EHD1, EHD2, EHD3, EHD4, EHF, EHMT1, EI24, EID1,
EID2B, EID3, EIF1, EIF1AD, EIF1B, EIF2A, EIF2AK4, EIF2B1, EIF2B3, EIF2B4, EIF2B5, EIF2D, EIF2S1, EIF2S2, EIF2S3, EIF3A, EIF3B, EIF3D, EIF3F, EIF3G, EIF3H, EIF3I, EIF3J, EIF3K, EIF3L,
EIF4A1, EIF4A2, EIF4A3, EIF4B, EIF4E, EIF4E1B, EIF4E2, EIF4E3, EIF4EBP1, EIF4EBP2, EIF4EBP3, EIF4ENIF1, EIF4G1, EIF4G2, EIF4G3, EIF4H, EIF5, EIF5A, EIF5A2, EIF5B, EIF6, EIPR1, ELAC1, ELAC2, ELAPOR1,
ELAPOR2, ELAVL1, ELAVL3, ELF1, ELF3, ELF4, ELFN1, ELFN2, ELK3, ELK4, ELL, ELL2, ELL3, ELMO1, ELMO2, ELMOD1, ELMOD2, ELMOD3, ELOB, ELOC, ELOF1, ELOVL2, ELOVL4, ELOVL5, ELOVL6,
ELOVL7, ELP1, ELP2, ELP3, ELP4, ELP5, ELP6, EMC1, EMC10, EMC3, EMC4, EMC6, EMC7, EMC8, EMC9, EMD, EME1, EME2, EMG1, EMILIN2, EML2, EML3, EML5, EML6, EMP1,
EMP2, EMP3, EMX1, EMX2, EN2, ENC1, ENDOG, ENDOV, ENKD1, ENKUR, ENO1, ENO1-AS1, ENO3, ENOPH1, ENOX2, ENPP1, ENSA, ENTPD1, ENTPD3-AS1, ENTPD4, ENTPD5, ENTPD6, ENTR1, ENTREP1, ENTREP3,
ENY2, EOGT, EOLA1, EOLA2, EP400, EP400P1, EPB41, EPB41L2, EPB41L3, EPB41L4A, EPB41L4A-AS1, EPB41L4B, EPB41L5, EPB42, EPC2, EPCAM, EPCIP-AS1, EPG5, EPHA2, EPHA4, EPHA7, EPHB2, EPHB3, EPHB4, EPHX4,
EPM2A, EPM2AIP1, EPN1, EPOR, EPPK1, EPRS1, EPS15, EPS8L2, EPS8L3, ERAL1, ERAP2, ERBB2, ERBB3, ERBIN, ERC2, ERCC1, ERCC3, ERCC5, ERCC6L2, ERCC6L2-AS1, ERF, ERG28, ERGIC1, ERGIC3, ERH,
ERI1, ERI2, ERI3, ERICH1, ERLEC1, ERLIN1, ERLIN2, ERLN, ERMAP, ERMARD, ERN1, ERO1B, ERP29, ERP44, ERRFI1, ERVFRD-1, ERVK13-1, ESCO1, ESCO2, ESD, ESF1, ESM1, ESPL1, ESPNP, ESR1

Link: http://www.ncbi.nlm.nih.gov/gene/3725
